M.dlpa male
Caenorhabditis elegans, Alliance of Genome Resources curated wild-type expression

post-embryonic cell of the pedigree M.dlpa, in male animals.

Identifier: WBbt:0007824
Parent terms: is a male-specific anatomical entity; is a post-embryonic cell

Genes expressed here (1):
- hlh-8 (Twist-related protein): (Nematoda Life Stage, in situ reporter) PMID:9716413; (Nematoda Life Stage, immunohistochemistry) PMID:9716413
